small RNA 2'-O-ribose methyltransferase activity
Drosophila melanogaster, Gene Ontology annotations

Catalysis of the transfer of a methyl group from S-adenosyl-L-methionine to the oxygen atom of a nucleoside residue in a small RNA molecule. Reaction: S-adenosyl-L-methionine + small RNA = S-adenosyl-L-homocysteine + small RNA containing a 3'-terminal 2'-O-methylnucleotide.

Identifier: GO:0090486
Synonyms: small RNA 2'-O-methyltransferase; small RNA 2'-O-methyltransferase activity
Parent terms: is a RNA 2'-O-methyltransferase activity
Aspect: molecular function
Evidence codes: IDA direct assay; IEA electronic annotation; IMP mutant phenotype

Genes annotated directly (1):
- Hen1 (Hen1 methyltransferase): enables, IDA PMID:11283698; IDA PMID:17604629; IDA PMID:17606638; IMP (part of piRNA processing) PMID:26718004; 1 more
